# alpha DNA polymerase:primase complex (GO:0005658)

Organism: Caenorhabditis elegans
Source: WormEnrichr library Coexpression Predicted GO Cellular Component 2018
Set type: genes predicted for the term from their co-expression with genes already linked to it

Genes (45):
act-2, ani-1, brc-1, bub-3, cdk-1, cdl-1, cdt-1, crn-1, ctf-4, cyb-1, cyk-4, dscc-1, dsh-2, efl-1, fzy-1, hcp-6, hel-1, icp-1, isw-1, lin-53, lin-54, lin-65, mcm-3, mcm-4, mdf-2,
mis-12, mrg-1, nasp-2, pcn-1, pig-1, plk-1, pri-1, rfc-1, rfc-3, sas-5, scc-1, spd-2, swsn-2.2, T07F8.4, T19H12.2, tba-1, ung-1, wapl-1, wdr-5.1, zen-4
